# complement component C1q complex binding

Organism: Canis lupus familiaris
Source: Gene Ontology annotations
Aspect: molecular function
Evidence codes: IBA biological aspect of ancestor; IEA electronic annotation

Binding to a C1q complex, a component of the classical complement cascade.

Genes annotated directly (5):
- C1QBP (complement C1q binding protein): enables, IEA
- CALR (calreticulin): enables, IEA
- CD93 (CD93 molecule): enables, IEA
- CRP (C-reactive protein): enables, IBA; IEA
- PTX3 (pentraxin 3): enables, IBA; IEA

Identifier: GO:0001849
Parent terms: is a opsonin binding; is a complement binding; is a protein-containing complex binding
